Regulation of Protein Metabolic Process (GO:0051246)
Homo sapiens, Enrichr library GO Biological Process 2026

Set type: genes annotated to a Gene Ontology biological process
Resource: http://www.geneontology.org/

Genes (92):
ABCA7, ACE, AKT1, ALKBH5, ANGPTL8, APOE, APP, ATXN2, CENATAC, CHEK2, CHMP6, CHRNA7, CNDP1, CSF1, CYFIP1, DDX25, DUS3L, EDN1, EDNRB, EIF2A, EIF2B4, EIF4E, EIF4G1, ELP1, ELP2,
ELP3, ELP4, ELP5, ELP6, FAF1, FKBP1A, FOXO3, FURIN, GCN1, GEMIN5, GSAP, HGS, HHATL, IL17F, INHBA, KLF2, KLF4, LDLR, LILRB2, MAP2K5, MAPK7, MAPK8, MAPKAPK5, MDM2, METAP1,
METTL18, MRPL1, MRPL4, MSI1, MSI2, MTPN, NANOS3, NAT10, NEDD8, NOLC1, ODC1, PARL, PCIF1, PICALM, PKP3, PLA2G10, PLAUR, PM20D2, PUM3, QTGAL, QTMAN, RBM3, RBM4B, RHOBTB3, SACK1D,
SERPINB13, SERPINB4, SHH, SNF8, SPOP, SPOPL, SSH1, TCOF1, TGFB1, TMEM9, TRAF3, UHRF1, VPS35, WDR91, WFS1, WNT7A, ZDHHC2
